actin cortical patch organization
Sus scrofa, Gene Ontology annotations

A process that is carried out at the cellular level and results in the assembly, arrangement of constituent parts, or disassembly of an actin cortical patch, a discrete actin-containing structure found at the plasma membrane in cells, at sites of endocytosis.

Identifier: GO:0044396
Synonyms: actin cortical patch organisation
Parent terms: is a cellular component organization; part of cortical actin cytoskeleton organization
Aspect: biological process
Evidence codes: IBA biological aspect of ancestor

Genes annotated directly (2):
- ARPC2 (actin related protein 2/3 complex subunit 2): involved in, IBA
- ACTR3 (actin related protein 3): involved in, IBA
